Set: REACTOME_CARGO_TRAFFICKING_TO_THE_PERICILIARY_MEMBRANE
Species: Mus musculus
Database: MSigDB 2026.2.Mm, Reactome pathways
Description: Cargo trafficking to the periciliary membrane
Exact source: R-MMU-5620920

Members (66):
Arf4 Arl13b Arl3 Arl6 Asap1 Atat1 Bbip1 Bbs1 Bbs10 Bbs12 Bbs2 Bbs4 Bbs5 Bbs7 Bbs9 Cct2 Cct3 Cct4 Cct5 Cct8 Cnga2 Cnga4 Cngb1 Exoc1 Exoc2
Exoc3 Exoc4 Exoc5 Exoc7 Exoc8 Gbf1 Hdac6 Inpp5e Lztfl1 Mchr1 Mkks Nphp3 Pde6d Pkd1 Pkd2 Rab11a Rab11fip3 Rab3ip Rab8a Rho Rp2 Smo Sstr3 Tcp1 Ttc8
Tuba1a Tuba1b Tuba1c Tuba3a Tuba3b Tuba4a Tuba8 Tubal3 Tubb1 Tubb2a Tubb2b Tubb3 Tubb4a Tubb4b Tubb6 Unc119b
